# Ala-tRNA(Thr) hydrolase activity (GO:0106105)

Organism: Homo sapiens
Source: miEAA, GO Annotations indirect mature

microRNAs (39):
hsa-miR-1273h-5p hsa-miR-149-3p hsa-miR-181b-5p hsa-miR-1827 hsa-miR-214-5p hsa-miR-24-3p hsa-miR-30b-3p hsa-miR-30c-1-3p hsa-miR-30c-2-3p hsa-miR-3689a-3p hsa-miR-3689b-3p hsa-miR-3689c hsa-miR-3929 hsa-miR-4284 hsa-miR-4478 hsa-miR-4649-3p hsa-miR-4722-5p hsa-miR-4728-5p hsa-miR-4768-3p hsa-miR-485-5p hsa-miR-564 hsa-miR-6089 hsa-miR-6514-3p hsa-miR-665 hsa-miR-6779-5p
hsa-miR-6780a-5p hsa-miR-6785-5p hsa-miR-6788-5p hsa-miR-6799-5p hsa-miR-6808-5p hsa-miR-6811-3p hsa-miR-6847-3p hsa-miR-6883-5p hsa-miR-6884-5p hsa-miR-6893-5p hsa-miR-7106-5p hsa-miR-7160-5p hsa-miR-887-5p hsa-miR-940
